GeneRIF Biological Term Annotations
Organism: Homo sapiens
Source: Harmonizome
Statements describing functions of genes distilled from biomedical publications

BANP, EP300, SKP2, TP53 (p300p53)
GLCE, MIR218-1, ROBO1, SLIT2 (mirna218)
ABCC6, CDAN1, CYBA, CYBB, HPSE, KIT (streaks)
ENPEP, FOXC1, PIK3R1, PITX2 (rieger)
EZH2, NSD1 (weaver)
MCHR1, MCHR2 (mch2)
MT-TH, TSC22D4 (trnahis)
CNR1, SLC6A4 (thinness)
ABCC11, ADORA2B, IGF1R, MTA1, MTA3 (mta)
MPV17, OCA2, RECQL4 (navajo)
ADNP, ADNP2, CD209, MGLL (p025)
CALM1, CAMK4, CAMKK2, MYLK2, PRKAA2 (camkk)
MVK, SART3, SSH1 (porokeratosis; Xref MGI. (Human Disease Ontology, DOID_3805))
TWNK, LARS1, POLG, RYR1 (ophthalmoparesis; Ophthalmoplegia is a paralysis or weakness of one or more of the muscles that control eye movement. (Human Phenotype Ontology, HP_0000597))
AKR1B1, MFN2, SCARB2, SOD1, TCF4 (neurophysiologic)
APOE, IL1B, IL6, KCNQ2, KCNQ3, PSEN1 (convulsion)
BCL2, EGR1, SLC6A9 (sanguinarine; A benzophenanthridine alkaloid that has formula C20H14NO4. (Chemical Entities of Biological Interest Ontology, CHEBI_17183))
HPCA, MAP3K10 (halo; The periphery of a Lewy body. In Parkinson's disease, it contains spherical accumulations of filaments arranged in a loose, radiating array. (Gene Ontology, GO_1990038))
CX3CL1, CX3CR1, HLA-DRB1, VWF (leukocytoclastic)
INSR, UGT1A1 (indinavir)
FAM111B, FERMT1, RECQL4, USB1 (poikiloderma; Poikiloderma refers to a patch of skin with (1) reticulated hypopigmentation and hyperpigmentation, (2) wrinkling secondary to epidermal atrophy, and (3) telangiectasias. (Human Phenotype Ontology, HP_0001029))
CASP8, CTBP1 (lactotroph)
SLC30A10, SLC30A8, TGFB1 (mining)
ADIPOQ, AKT1, CYP2C9 (glimepiride; A N-acylurea that has formula C24H34N4O5S. (Chemical Entities of Biological Interest Ontology, CHEBI_5383))
ESCO2, WNT7A (phocomelia; Missing or malformed long bones of the extremities with the distal parts (such as hands and/or feet) connected to the variably shortened or even absent extremity, leading to a flipper-like appearance, as opposed to other forms of limb malformations were either the hole limb is missing (such as amelia), or the distal part of a limb is absent (peromelia). (Human Phenotype Ontology, HP_0009829))
MDM2, TP53, TP53I3 (p53c277y)
SKIL (mir720)
ICAM1, OPN4 (visually)
IGF1, PROP1, SLC15A1 (somatropin)
CD38, MYC (isonicotinic)
